Organism: Mus musculus
Source: Gene Ontology annotations
Aspect: biological process
Evidence codes: IEA electronic annotation; ISO sequence orthology

Genes annotated directly (2):
- Rab7 (RAB7, member RAS oncogene family): involved in, ISO
- Gramd1b (GRAM domain containing 1B): involved in, ISO

Genes annotated directly: involved in, IEA; ISO (5):
- Osbpl1a (oxysterol binding protein-like 1A)
- Npc1 (NPC intracellular cholesterol transporter 1)
- Dctn1 (dynactin 1)
- Rilp (Rab interacting lysosomal protein)
- Npc2 (NPC intracellular cholesterol transporter 2)

GO term: lysosome to ER cholesterol transport
The directed movement of cholesterol, cholest-5-en-3-beta-ol, or cholesterol-containing compounds, from the lysosome to the endoplasmic reticulum.
Identifier: GO:0090120
Synonyms: lysosome to endoplasmic reticulum cholesterol transport
Parent terms: is a lysosomal transport; is a vesicle-mediated transport; is a intracellular cholesterol transport
